# Metamyelocytes, Blood

Organism: Homo sapiens
Source: singleCellBase
Tissue: Blood

Markers, PMID 33248817 (11):
- ANPEP (alanyl aminopeptidase, membrane)
- CR1 (complement C3b/C4b receptor 1 (Knops blood group))
- DYSF (dysferlin)
- GGH (gamma-glutamyl hydrolase)
- ITGAM (integrin subunit alpha M)
- MGAM (maltase-glucoamylase)
- MMP9 (matrix metallopeptidase 9)
- PLXNC1 (plexin C1)
- TIMP2 (TIMP metallopeptidase inhibitor 2)
- TNFAIP6 (TNF alpha induced protein 6)
- VNN2 (vanin 2)

Papers: A Shift Towards an Immature Myeloid Profile in Peripheral Blood of Critically Ill COVID-19 Patients
